Organism: Rattus norvegicus
Source: Gene Ontology annotations
Aspect: biological process
Evidence codes: ISO sequence orthology

Genes annotated directly (1):
- Grhl2 (grainyhead-like transcription factor 2): involved in, ISO

Genes annotated directly: acts upstream of or within, ISO (7):
Sav1, Tmem38b, Yap1, Foxa2, Col6a1, Foxa1, Sox9

Further genes annotated to more specific terms (23):
Agr2, Hoxa5, Ncor2, Klf2, Foxp1, Aimp2, Igf1, Rbpj, Fgf10, Thra, Creb1, Ascl1, Gata6, Spdef, Wfdc2, Thrb, Foxp4, Nfib, Fndc3b, Nkx2-1, Lta4h, Cmtm6, Rbbp9

GO term: lung epithelial cell differentiation
The process in which a relatively unspecialized cell acquires specialized features of an epithelial cell that contributes to the epithelium of the lung.
Identifier: GO:0060487
Parent terms: is a epithelial cell differentiation; is a lung cell differentiation; part of lung epithelium development
Child terms with annotated genes: club cell differentiation (5); type I pneumocyte differentiation (8); type II pneumocyte differentiation (8); lung secretory cell differentiation (7); lung ciliated cell differentiation (1)
